Organism: Rattus norvegicus
Source: Alliance of Genome Resources disease annotations
Evidence codes: IEA electronic annotation

Associated genes (1):
- Mybpc3 (myosin binding protein C3): implicated via orthology, IEA based on MYBPC3 (Hsa)

Disease: dilated cardiomyopathy 1MM
A dilated cardiomyopathy that has material basis in heterozygous mutation in the MYBPC3 gene on chromosome 11p11.
Identifier: DOID:0081158
Synonyms: CMD1MM; Left Ventricular Noncompaction 10; LVNC10
Parent terms: is a autosomal dominant disease; is a Dilated Cardiomyopathy with Left Ventricular Noncompaction
